Organism: Homo sapiens
Source: Harmonizome dataset GAD Gene-Disease Associations
Set type: disease
Association: gene-disease associations curated from genetic association studies
Measurement: genetic association by data aggregation from genome-wide association and other genetic association studies

Genes (85):
ADD1 AGBL1 AMPH ANKRD13A ANKRD31 ANKRD7 ANKS1B ARK2C ARVCF ATRNL1 AVEN B3GALT2 CADPS CAMSAP1 CDC73 CDH13 CELF6 CENPM CHRM2 CNTN6 CREBBP CYFIP2 DLGAP1 DRP2 EIF4G3
ELP4 ERBB4 EXOC4 FAM177A1 FBXL17 FUT9 GAD2 GCSH GDAP1 GLIS3 GNAQ GUCY1A2 HLA-B ITPK1 KHDRBS2 LMNTD1 LMTK2 MACROH2A2 MAST4 MECOM MEGF10 MYBL1 NEIL3 NR1H4 NTN4
NXF2 NXF2B PCDH15 PIK3C2B PLPP1 PPM1H PPP1R12A PPP2R3C PTPRT PTTG2 RAB28 RANBP3L RASGRF2 RFC1 RFC3 SHOC1 SLC12A2 SLC35B4 SLC35F1 SMIM23 SOBP TBC1D1 TENT5D TEX15 TGFA
TMEM225 TRHDE TXNDC16 UFD1 UNC5D VPS50 ZDHHC15 ZEB1 ZFPM2 ZNF277

Set: body weights and measures
Measurements of the height, weight, length, area, etc., of the human and animal body or its parts. (Experimental Factor Ontology, EFO_0004324)
